inflammatory cell apoptotic process
Homo sapiens, Harmonizome dataset GO Biological Process Annotations 2015

Any apoptotic process in an inflammatory cell, any cell participating in the inflammatory response to a foreign substance e.g. neutrophil, macrophage. (Gene Ontology, GO_0006925)

Link: http://amigo.geneontology.org/amigo/term/GO:0006925
Set type: biological process

Genes (7):
- HCAR2 (hydroxycarboxylic acid receptor 2)
- FAS (Fas cell surface death receptor)
- FASLG (Fas ligand)
- IL6 (interleukin 6)
- IRF3 (interferon regulatory factor 3)
- CTSL (cathepsin L)
- IFNG (interferon gamma)
